Gene list: protein tyrosine kinase activity (GO:0004713)
Species: Caenorhabditis elegans
Database: WormEnrichr library GO Molecular Function 2018
Set type: genes annotated to a Gene Ontology molecular function

Genes (76):
abl-1, ark-1, B0252.1, C18H7.4, C25A8.5, C35E7.10, C55C3.4, cam-1, csk-1, daf-2, egl-15, F09A5.2, F09G2.1, F11E6.8, F22B3.8, F23C8.7, F26E4.5, F57B9.8, F59A3.8, F59F5.3, flor-1, frk-1, K09B11.5, kin-14, kin-15,
kin-16, kin-21, kin-23, kin-24, kin-26, kin-30, kin-32, kin-36, kin-5, kin-6, kin-9, let-23, lin-18, mbk-2, mes-1, nipi-4, old-1, old-2, pig-1, R05H5.4, R09D1.12, R09D1.13, R11E3.1, rol-3, scd-2,
spe-8, src-1, src-2, svh-2, T06C10.3, T21G5.1, T25B9.4, T25B9.5, trk-1, vab-1, ver-1, ver-3, ver-4, W01B6.5, W03A5.1, W04G5.10, wee-1.1, Y116A8C.24, Y38H6C.20, Y43C5B.2, Y47G6A.5, Y50D4B.6, Y52D5A.2, Y69E1A.3, ZC581.7,
ZK622.1
